decreased cellular histidine level
Schizosaccharomyces pombe, PomBase single-locus phenotype annotations

A cell phenotype observed in the vegetative growth phase of the life cycle in which the amount of L-histidine measured in a cell is lower than normal.

Identifier: FYPO:0001562
Synonyms: decreased cellular histidine level during vegetative growth; decreased cellular L-histidine level; reduced cellular histidine level
Parent terms: is a decreased level of substance in cell during vegetative growth
Child terms with annotated genes: decreased vacuolar histidine level (3)

Genes whose perturbation gives this phenotype (4):
- vma1 (V-type ATPase V1 domain-containing subunit A): vma1delta (deletion, Substance quantification) PMID:18503766; vma1delta (deletion, Substance quantification) PMID:19734666
- tsc1 (Rheb GAP, hamartin Tsc1): tsc1delta (deletion, Substance quantification) PMID:14718525
- tsc2 (Rheb GAP, tuberin Tsc2): tsc2delta (deletion, Substance quantification) PMID:14718525
- atg22 (vacuolar amino acid transmembrane transporter Atg22): atg22delta (deletion, Substance quantification) PMID:21307582

Further genes annotated to more specific terms (1):
avt3
